Organism: Sus scrofa
Source: Gene Ontology annotations
Aspect: biological process
Evidence codes: IEA electronic annotation

Genes annotated directly (1):
- ENPP7 (ectonucleotide pyrophosphatase/phosphodiesterase 7): involved in, IEA

GO term: positive regulation of sphingomyelin catabolic process
Any process that activates or increases the frequency, rate or extent of sphingomyelin catabolic process.
Identifier: GO:2000755
Synonyms: positive regulation of sphingomyelin breakdown; positive regulation of sphingomyelin catabolism; positive regulation of sphingomyelin degradation
Parent terms: is a positive regulation of phospholipid catabolic process; is a regulation of sphingomyelin catabolic process
Regulates: positively regulates sphingomyelin catabolic process
